ACETOPHENAZINE
Homo sapiens, Probes & Drugs

Targets (23):
- PTGS2 (prostaglandin-endoperoxide synthase 2): biochemical pActivity 4.7
- ADRA2B (adrenoceptor alpha 2B): biochemical pActivity 7.25
- HTR2B (5-hydroxytryptamine receptor 2B): cellular pActivity 5.35
- ESR1 (estrogen receptor 1): biochemical pActivity 4.89
- HTR7 (5-hydroxytryptamine receptor 7): biochemical pActivity 8.62
- SLC6A2 (solute carrier family 6 member 2): biochemical pActivity 4.77
- DRD1 (dopamine receptor D1): biochemical pActivity 7.0; cellular pActivity 5.95
- HTR2C (5-hydroxytryptamine receptor 2C): biochemical pActivity 6.0
- ADRA1A (adrenoceptor alpha 1A): cellular pActivity 8.35
- DRD2 (dopamine receptor D2): antagonist; biochemical pActivity 7.93; drug target
- SLC6A3 (solute carrier family 6 member 3): biochemical pActivity 4.6
- HTR1A (5-hydroxytryptamine receptor 1A): cellular pActivity 8.15
- AR (androgen receptor): biochemical pActivity 6.1
- ADRA2A (adrenoceptor alpha 2A): cellular pActivity 5.92
- HTR2A (5-hydroxytryptamine receptor 2A): cellular pActivity 6.06
- HRH3 (histamine receptor H3): biochemical pActivity 4.68
- ADRA2C (adrenoceptor alpha 2C): biochemical pActivity 6.14
- SLC6A4 (solute carrier family 6 member 4): biochemical pActivity 4.77
- MLNR (motilin receptor): biochemical pActivity 4.57
- DRD3 (dopamine receptor D3): biochemical pActivity 8.36
- HRH1 (histamine receptor H1): biochemical pActivity 7.31
- KCNH2 (potassium voltage-gated channel subfamily H member 2): biochemical pActivity 5.64
- HTR6 (5-hydroxytryptamine receptor 6): biochemical pActivity 7.14
